Transcription factor: Tsg101 (tumor susceptibility gene 101)
Species: Mus musculus
Database: TFLink, small-scale evidence

Targets (1):
- Mdm2 (MDM2 proto-oncogene): inferred by curator [TRRUST]; PMID 11172000, 29087512
